Organism: Mus musculus
Source: Alliance of Genome Resources disease annotations
Evidence codes: IEA electronic annotation; TAS traceable author statement

Associated genes (1):
- Mpl (Mpl proto-oncogene, thrombopoietin receptor): implicated, TAS (Mpl<tm1Fjs>) PMID:10611229 | implicated via orthology, IEA based on mpl (Dre)

Further genes annotated to more specific terms (1):
- Thpo (thrombopoietin)

Disease: congenital amegakaryocytic thrombocytopenia
A thrombocytopenia that is characterized by a severe reduction in megakaryocyte and platelet numbers.
Identifier: DOID:0090118
Synonyms: CAMT; congenital amegakaryocytic thrombocytopenic purpura
Parent terms: is a autosomal recessive disease; is a physical disorder; is a thrombocytopenia
Child terms with annotated genes: congenital amegakaryocytic thrombocytopenia 2 (1); congenital amegakaryocytic thrombocytopenia 1 (1)
